Gene list: GOBP_METHYLATION
Species: Mus musculus
Database: MSigDB 2026.2.Mm, GO biological process
Description: methylation
Exact source: GO:0032259

Members (134):
- Akt1 (Akt serine/threonine kinase 1)
- Alkbh8 (alkB homolog 8, tRNA methyltransferase)
- Antkmt (adenine nucleotide translocase lysine methyltransferase)
- As3mt (arsenite methyltransferase)
- Asmt (acetylserotonin O-methyltransferase)
- Aspscr1 (ASPSCR1 tether for SLC2A4, UBX domain containing)
- Atpsckmt (ATP synthase C subunit lysine N-methyltransferase)
- Bcdin3d (BCDIN3 domain containing)
- Bhmt (betaine-homocysteine methyltransferase)
- Btg1 (BTG anti-proliferation factor 1)
- Btg2 (BTG anti-proliferation factor 2)
- Bud23 (BUD23, rRNA methyltransferase and ribosome maturation factor)
- Camkmt (calmodulin-lysine N-methyltransferase)
- Carm1 (coactivator-associated arginine methyltransferase 1)
- Comt (catechol-O-methyltransferase)
- Coq3 (coenzyme Q3 methyltransferase)
- Coq5 (coenzyme Q5 methyltransferase)
- Dalrd3 (DALR anticodon binding domain containing 3)
- Dimt1 (DIM1 rRNA methyltransferase and ribosome maturation factor)
- Dnmt3l (DNA methyltransferase 3-like)
- Eef1akmt1 (EEF1A alpha lysine methyltransferase 1)
- Eef1akmt2 (EEF1A lysine methyltransferase 2)
- Eef1akmt3 (EEF1A lysine methyltransferase 3)
- Eef2kmt (eukaryotic elongation factor 2 lysine methyltransferase)
- Ehmt1 (euchromatic histone methyltransferase 1)
- Ehmt2 (euchromatic histone lysine N-methyltransferase 2)
- Emg1 (EMG1 N1-specific pseudouridine methyltransferase)
- Etf1 (eukaryotic translation termination factor 1)
- Fam98a (family with sequence similarity 98, member A)
- Fam98b (family with sequence similarity 98, member B)
- Fbl (fibrillarin)
- Fbll1 (fibrillarin-like 1)
- Fdxacb1 (ferredoxin-fold anticodon binding domain containing 1)
- Ftsj1 (FtsJ RNA 2'-O-methyltransferase 1)
- Ftsj3 (FtsJ RNA 2'-O-methyltransferase 3)
- Gm15222 (predicted gene 15222)
- Gnmt (glycine N-methyltransferase)
- Gspt1 (G1 to S phase transition 1)
- Gtpbp3 (GTP binding protein 3)
- Henmt1 (HEN1 methyltransferase homolog 1 (Arabidopsis))
- Hnmt (histamine N-methyltransferase)
- Hsd17b10 (hydroxysteroid (17-beta) dehydrogenase 10)
- Icmt (isoprenylcysteine carboxyl methyltransferase)
- Ilf3 (interleukin enhancer binding factor 3)
- Inmt (indolethylamine N-methyltransferase)
- Kmt2a (lysine (K)-specific methyltransferase 2A)
- Kmt5a (lysine methyltransferase 5A)
- Larp7 (La ribonucleoprotein 7, transcriptional regulator)
- Lcmt1 (leucine carboxyl methyltransferase 1)
- Lcmt2 (leucine carboxyl methyltransferase 2)
- Mepce (methylphosphate capping enzyme)
- Mettl1 (methyltransferase 1, tRNA methylguanosine)
- Mettl14 (methyltransferase 14, N6-adenosine-methyltransferase subunit)
- Mettl15 (methyltransferase like 15)
- Mettl16 (methyltransferase 16, N6-methyladenosine)
- Mettl18 (methyltransferase like 18)
- Mettl2 (methyltransferase 2, methylcytidine)
- Mettl21c (methyltransferase 21C, AARS1 lysine)
- Mettl22 (methyltransferase 22, Kin17 lysine)
- Mettl3 (methyltransferase 3, N6-adenosine-methyltransferase complex catalytic subunit)
- Mettl5 (methyltransferase 5, N6-adenosine)
- Mettl6 (methyltransferase 6, methylcytidine)
- Mettl8 (methyltransferase 8, methylcytidine)
- Mrm1 (mitochondrial rRNA methyltransferase 1)
- Mrm2 (mitochondrial rRNA methyltransferase 2)
- Mrm3 (mitochondrial rRNA methyltransferase 3)
- Mtap (methylthioadenosine phosphorylase)
- Mtr (5-methyltetrahydrofolate-homocysteine methyltransferase)
- N6amt1
- Ndufaf7 (NADH:ubiquinone oxidoreductase complex assembly factor 7)
- Nnmt (nicotinamide N-methyltransferase)
- Nop2 (NOP2 nucleolar protein)
- Nsun2 (NOL1/NOP2/Sun domain family member 2)
- Nsun3 (NOL1/NOP2/Sun domain family member 3)
- Nsun4 (NOL1/NOP2/Sun domain family, member 4)
- Nsun5 (NOL1/NOP2/Sun domain family, member 5)
- Nsun6 (NOL1/NOP2/Sun domain family member 6)
- Ntmt1 (N-terminal Xaa-Pro-Lys N-methyltransferase 1)
- Ntmt2 (N-terminal Xaa-Pro-Lys N-methyltransferase 2)
- Pcmt1 (protein-L-isoaspartate (D-aspartate) O-methyltransferase 1)
- Prdm1 (PR domain containing 1, with ZNF domain)
- Prdm12 (PR domain containing 12)
- Prmt1 (protein arginine N-methyltransferase 1)
- Prmt3 (protein arginine N-methyltransferase 3)
- Prmt5 (protein arginine N-methyltransferase 5)
- Prmt7 (protein arginine N-methyltransferase 7)
- Prmt8 (protein arginine N-methyltransferase 8)
- Rab3b (RAB3B, member RAS oncogene family)
- Rab3d (RAB3D, member RAS oncogene family)
- Rab6a (RAB6A, member RAS oncogene family)
- Ramac (RNA guanine-7 methyltransferase activating subunit)
- Ramacl (RNA guanine-7 methyltransferase activating subunit like)
- Rbm15 (RNA binding motif protein 15)
- Rbm15b (RNA binding motif protein 15B)
- Rnmt (RNA (guanine-7-) methyltransferase)
- Sars1 (seryl-tRNA synthetase 1)
- Setd2 (SET domain containing 2)
- Setd3 (SET domain containing 3)
- Setd6 (SET domain containing 6)
- Setd7 (SET domain containing (lysine methyltransferase) 7)
- Slc25a26 (solute carrier family 25 (mitochondrial carrier, phosphate carrier), member 26)
- Smyd2 (SET and MYND domain containing 2)
- Snrpb (small nuclear ribonucleoprotein B)
- Snrpd3 (small nuclear ribonucleoprotein D3)
- Spout1 (SPOUT domain containing methyltransferase 1)
- Tarbp1 (TAR RNA binding protein 1)
- Tfb1m (transcription factor B1, mitochondrial)
- Tfb2m (transcription factor B2, mitochondrial)
- Tgs1 (trimethylguanosine synthase 1)
- Thada (thyroid adenoma associated)
- Thumpd2 (THUMP domain containing 2)
- Thumpd3 (THUMP domain containing 3)
- Trdmt1 (tRNA aspartic acid methyltransferase 1)
- Trmo (tRNA methyltransferase O)
- Trmt1 (tRNA methyltransferase 1)
- Trmt10a (tRNA methyltransferase 10A)
- Trmt10b (tRNA methyltransferase 10B)
- Trmt10c (tRNA methyltransferase 10C, mitochondrial RNase P subunit)
- Trmt112 (tRNA methyltransferase 11-2)
- Trmt12
- Trmt13 (tRNA methyltransferase 13)
- Trmt1l (tRNA methyltransferase 1 like)
- Trmt44 (tRNA methyltransferase 44)
- Trmt5 (TRM5 tRNA methyltransferase 5)
- Trmt6 (tRNA methyltransferase 6)
- Trmt61a (tRNA methyltransferase 61A)
- Trmt9b (tRNA methyltransferase 9B)
- Tyw3 (tRNA-yW synthesizing protein 3 homolog (S. cerevisiae))
- Vcp (valosin containing protein)
- Vcpkmt (valosin containing protein lysine (K) methyltransferase)
- Wdr4 (WD repeat domain 4)
- Wdr5 (WD repeat domain 5)
- Wdr6 (WD repeat domain 6)
- Zcchc4 (zinc finger, CCHC domain containing 4)
